Organism: Homo sapiens
Source: Enrichr library Jensen COMPARTMENTS
Set type: proteins located in a subcellular compartment
Resource: http://compartments.jensenlab.org/

Genes (10):
BAZ2A, UBTF, MLST8, KAT2B, RPTOR, RRP8, SIRT1, HDAC1, KAT2A, SIRT2

Gene set: rDNA heterochromatin
